# MP_SMALL_UPPER_INCISORS

Organism: Mus musculus
Source: MSigDB 2026.2.Mm, Mammalian Phenotype Ontology

reduced size of the upper set of long teeth that are the most anterior and prominent in the jaw

Members (6):
Mmp14, Grem2, Evc2, Amelx, Lmna, Dlx5

Exact source: MP:0030081
